9+2 motile cilium
Danio rerio, Gene Ontology annotations

A motile cilium where the axoneme has a ring of nine outer microtubule doublets plus two central microtubules (and is therefore called a 9+2 axoneme).

Identifier: GO:0097729
Synonyms: motile 9+2 cilium
Parent terms: is a motile cilium
Child terms with annotated genes: sperm flagellum (29)
Aspect: cellular component
Evidence codes: IBA biological aspect of ancestor; IEA electronic annotation; ISS sequence or structural similarity

Genes annotated directly (4):
- cfap221 (cilia and flagella associated protein 221): is active in, IBA
- rsph9 (radial spoke head component 9): located in, ISS
- rsph10b (radial spoke head 10 homolog B): located in, ISS
- dnah10 (dynein axonemal heavy chain 10): is active in, IBA

Genes annotated directly: located in, IEA (4):
dnah9l, dnah5l, si:dkey-233k19.3, dnah5

Further genes annotated to more specific terms (26):
abhd2a, abhd2b, adgb, cfap20, cfap61, cfap65, cibar1, clxn, dnah1, dnah12, dnah3, dnah6, dnah7, dnah9, drc4, drc9, lrrc23, morn5, ptchd3a, ptchd3b, ptchd3l, tacr2, tekt3, tekt4, ttc29,
ttll3
